Bethlem myopathy 2
Rattus norvegicus, Alliance of Genome Resources disease annotations

A Bethlem myopathy characterized by congenital hypotonia, myopathy and delayed motor development with eventual ambulation that has material basis in heterozygous mutation in the COL12A1 gene on chromosome 6q.

Identifier: DOID:0061201
Synonyms: BTHLM2; EDS, myopathic type; EDSMYP; EHLERS-DANLOS SYNDROME, MYOPATHIC TYPE
Parent terms: is a Bethlem myopathy; is a autosomal dominant disease
Evidence codes: IEA electronic annotation

Associated genes (1):
- Col12a1 (collagen type XII alpha 1 chain): implicated via orthology, IEA based on COL12A1 (Hsa)
